microRNA set: Garnl3
Species: Mus musculus
Database: miEAA, NPInter mature

microRNAs (5):
- mmu-miR-190a-5p
- mmu-miR-190b-5p
- mmu-miR-5624-3p
- mmu-miR-6240
- mmu-miR-6540-5p
